# mitochondrial RNA metabolic process (GO:0000959)

Organism: Caenorhabditis elegans
Source: WormEnrichr library GO Biological Process AutoRIF
Set type: genes linked to the term through PubMed papers that mention both

Genes (116):
gst-1 slcf-1 unc-52 nhr-49 smf-1 K07C5.2 sod-3 unc-97 acy-3 sir-2.3 cox-5B mrpl-36 sbp-1 lbp-5 lgg-1 rab-7 hmg-5 pyr-1 rab-5 xbp-1 slc-25A37 hsp-6 atad-3 pdr-1 spg-7
clk-1 eat-3 lgg-2 fzo-1 atfs-1 mecr-1 icl-1 oxa-1 lrk-1 daf-2 immt-1 sdha-2 dlk-1 hsp-16.2 unc-51 sek-3 dnj-27 acs-2 bec-1 eftu-2 mex-3 hsp-60 puf-8 pha-4 sir-2.2
lars-1 nuo-6 daf-16 sft-1 myo-3 ced-4 ced-3 hlh-30 miro-1 eat-2 elt-2 fpn-1.1 daf-18 atg-9 hif-1 egl-1 slr-2 isp-1 lin-35 hsp-4 ape-1 klp-6 rpl-37A mml-1 oga-1
gpd-3 mtcu-1 nduf-7 mdh-1 gsto-1 dyn-1 chch-3 gst-14 pmk-3 ceh-23 F48E8.3 flp-2 mdl-1 lig-4 nlp-7 aak-2 rheb-1 ced-9 exo-3 cup-4 sid-1 sqst-1 pkc-1 eral-1 mxl-2
age-1 sir-2.1 skn-1 hsf-1 cep-1 mttu-1 ubq-1 misc-1 trx-2 gst-10 unc-116 fum-1 moma-1 mev-1 pgp-1 mtcu-2
